# FAR/SIP/STRIPAK complex

Organism: Danio rerio
Source: Gene Ontology annotations
Aspect: cellular component
Evidence codes: IBA biological aspect of ancestor; ISS sequence or structural similarity

A conserved protein phosphatase type 2A complex which contains a protein phosphatase type 2A, a protein phosphatase regulatory subunit, a striatin, an FHA domain protein and other subunits (at least six proteins). In fission yeast this complex negatively regulate the septation initiation network at the spindle pole body.

Genes annotated directly (1):
- strip1 (striatin interacting protein 1): part of, ISS; IBA

Genes annotated directly: part of, IBA (5):
- pdcd10a (programmed cell death 10a)
- pdcd10b (programmed cell death 10b)
- strip2 (striatin interacting protein 2)
- strn3 (striatin, calmodulin binding protein 3)
- strn4 (striatin, calmodulin binding protein 4)

Identifier: GO:0090443
Synonyms: SIN inhibitory phosphatase (SIP) complex; SIN inhibitory phosphatase complex; SIP complex; striatin interacting phosphatase and kinase complex
Parent terms: is a protein-containing complex
